Organism: Homo sapiens
Source: Enrichr library DisGeNET
Set type: genes associated with a disease
Resource: https://www.disgenet.org

Genes (13):
- MAP2K7 (mitogen-activated protein kinase kinase 7)
- ZHX2 (zinc fingers and homeoboxes 2)
- MAP2K2 (mitogen-activated protein kinase kinase 2)
- EPHB2 (EPH receptor B2)
- CFC1 (cryptic, EGF-CFC family member 1)
- PTPN11 (protein tyrosine phosphatase non-receptor type 11)
- MAP2K1 (mitogen-activated protein kinase kinase 1)
- KRAS (KRas proto-oncogene, GTPase)
- BRAF (B-Raf proto-oncogene, serine/threonine kinase)
- MAPK1 (mitogen-activated protein kinase 1)
- HRAS (HRas proto-oncogene, GTPase)
- SOS1 (SOS Ras/Rac guanine nucleotide exchange factor 1)
- RAF1 (Raf-1 proto-oncogene, serine/threonine kinase)

Set: Cardio-facio-cutaneous syndrome
